# thalamus vascular element

Organism: Mus musculus
Source: Alliance of Genome Resources curated wild-type expression
Aspect: anatomical structure

Genes expressed here (1):
- Pecam1 (platelet/endothelial cell adhesion molecule 1): (TS20, immunohistochemistry) PMID:21282641

Identifier: EMAPA:35860
Parent terms: is a diencephalon vascular element; part of thalamus
